Organism: Danio rerio
Source: Alliance of Genome Resources curated wild-type expression
Aspect: zebrafish anatomy

Genes expressed here (16):
- bmper (BMP binding endothelial regulator): (Larval:Protruding-mouth, RNA in situ) PMID:19161246; (Larval:Day 5, RNA in situ) PMID:19161246; 1 more
- col10a1a (collagen, type X, alpha 1a): (Larval:Day 5, RNA in situ) PMID:19161246; (Larval:Day 4, RNA in situ) PMID:19161246; 1 more
- col1a2 (collagen, type I, alpha 2): (Larval:Day 5, RNA in situ) PMID:19161246; (Larval:Day 4, RNA in situ) PMID:19161246
- dlx1a (distal-less homeobox 1a): (Larval:Day 4, RNA in situ) PMID:16534783
- dlx2a (distal-less homeobox 2a): (Larval:Day 4, RNA in situ) PMID:16534783; (Larval:Protruding-mouth, RNA in situ) PMID:16534783
- dlx2b (distal-less homeobox 2b): (Larval:Protruding-mouth, RNA in situ) PMID:16534783
- dlx3b (distal-less homeobox 3b): (Larval:Day 4, RNA in situ) PMID:16534783; (Larval:Protruding-mouth, RNA in situ) PMID:16534783
- dlx4a (distal-less homeobox 4a): (Larval:Day 4, RNA in situ) PMID:16534783; (Larval:Protruding-mouth, RNA in situ) PMID:16534783
- dlx4b (distal-less homeobox 4b): (Larval:Protruding-mouth, RNA in situ) PMID:16534783; (Larval:Day 4, RNA in situ) PMID:16534783
- dlx5a (distal-less homeobox 5a): (Larval:Day 4, RNA in situ) PMID:16534783; (Larval:Protruding-mouth, RNA in situ) PMID:16534783
- dlx6a (distal-less homeobox 6a): (Larval:Day 4, RNA in situ) PMID:16534783; (Larval:Protruding-mouth, RNA in situ) PMID:16534783
- runx2a (RUNX family transcription factor 2a): (Larval:Day 4, RNA in situ) PMID:19161246; (Larval:Protruding-mouth, RNA in situ) PMID:19161246
- runx2b (RUNX family transcription factor 2b): (Larval:Protruding-mouth, RNA in situ) PMID:19161246; (Larval:Day 4, RNA in situ) PMID:19161246
- sp7 (Sp7 transcription factor): (Larval:Protruding-mouth, RNA in situ) PMID:20506187; (Larval:Protruding-mouth, RNA in situ) PMID:19161246; 2 more
- sparc (secreted protein, acidic, cysteine-rich (osteonectin)): (Larval:Day 5, RNA in situ) PMID:19161246; (Larval:Day 4, RNA in situ) PMID:19161246
- tcf7 (transcription factor 7): (Hatching:Pec-fin, RNA in situ) PMID:19161246; (Larval:Day 4, RNA in situ) PMID:19161246; 2 more

Structure: branchiostegal ray 3
Branchiostegal ray that is the most posterior ray which ossifies first (3.4 mm NL).
Identifier: ZFA:0001280
Synonyms: branchiostegal rays 3
Parent terms: is a branchiostegal ray
